negative regulation of behavioral fear response
Homo sapiens, Gene Ontology annotations

Any process that stops, prevents or reduces the frequency, rate or extent of behavioral fear response.

Identifier: GO:2000986
Synonyms: negative regulation of behavioural fear response
Parent terms: is a negative regulation of defense response; is a negative regulation of behavior; is a negative regulation of fear response; is a regulation of behavioral fear response
Regulates: negatively regulates behavioral fear response
Aspect: biological process
Evidence codes: IEA electronic annotation

Genes annotated directly (1):
- DRD1 (dopamine receptor D1): involved in, IEA
